# cannabis abuse

Organism: Rattus norvegicus
Source: Rat Genome Database disease ontology annotations
Evidence codes: IEP expression pattern; IMP mutant phenotype; ISO sequence orthology

A substance abuse that involves the recurring use of cannabis despite negative consequences.

Genes annotated directly (19):
- Gcc1 (GRIP and coiled-coil domain containing 1): ISO from CTD PMID:17205118
- Scarb1 (scavenger receptor class B, member 1): ISO from CTD PMID:17205118
- Calm1 (calmodulin 1): ISO from CTD PMID:17205118
- Grin2b (glutamate ionotropic receptor NMDA type subunit 2B): IMP PMID:21187978
- Drd4 (dopamine receptor D4): susceptibility, ISO PMID:33544778
- Fdft1 (farnesyl diphosphate farnesyl transferase 1): ISO from CTD PMID:17205118
- Bdnf (brain-derived neurotrophic factor): IEP PMID:22083592
- Bche (butyrylcholinesterase): ISO PMID:30707402
- Abcb1a (ATP binding cassette subfamily B member 1A): ISO from CTD PMID:19625010
- Cnr1 (cannabinoid receptor 1): IMP PMID:21187978; ISO from CTD PMID:19016476
- Gria2 (glutamate ionotropic receptor AMPA type subunit 2): IMP PMID:21187978
- Apol2 (apolipoprotein L2): ISO from CTD PMID:17205118
- Akt1 (AKT serine/threonine kinase 1): ISO from CTD PMID:21041608
- Ngf (nerve growth factor): ISO PMID:18774699
- Nrg1 (neuregulin 1): ISO PMID:30799217
- Comt (catechol-O-methyltransferase): ISO PMID:33781176 | onset, ISO PMID:30790675 | susceptibility, ISO PMID:19259017
- Ntrk2 (neurotrophic receptor tyrosine kinase 2): IEP PMID:22083592
- Camk2b (calcium/calmodulin-dependent protein kinase II beta): ISO from CTD PMID:17205118
- Calm2 (calmodulin 2): ISO from CTD PMID:17205118

Further genes annotated to more specific terms (1):
Trpv1

Identifier: DOID:9505
Synonyms: cannabis related disorder; cannabis use disorder; hashish abuse; marihuana abuse; marijuana abuse
Parent terms: is a substance abuse
Child terms with annotated genes: Cannabinoid Hyperemesis Syndrome (1)
